# DICLOFENSINE

Organism: Homo sapiens
Source: Probes & Drugs

Targets (8):
- ADRA1A (adrenoceptor alpha 1A): biochemical pActivity 6.32
- CHRM2 (cholinergic receptor muscarinic 2): biochemical pActivity 5.43
- HTR2A (5-hydroxytryptamine receptor 2A): biochemical pActivity 6.26
- HTR2B (5-hydroxytryptamine receptor 2B): biochemical pActivity 7.43
- HTR2C (5-hydroxytryptamine receptor 2C): biochemical pActivity 7.43
- SLC6A2 (solute carrier family 6 member 2): biochemical pActivity 8.21
- SLC6A3 (solute carrier family 6 member 3): biochemical pActivity 7.36
- SLC6A4 (solute carrier family 6 member 4): biochemical pActivity 7.86
